Organism: Caenorhabditis elegans
Source: Alliance of Genome Resources disease annotations
Evidence codes: IEA electronic annotation

Associated genes (1):
- figo-1 (SAC domain-containing protein): implicated via orthology, IEA based on FIG4 (Hsa), FIG4 (Sce)

Disease: bilateral parasagittal parieto-occipital polymicrogyria
A polymicrogyria that is characterized by bilateral malformation of cortical development, centered around the parasagittal and mesial aspects of the parietooccipital cortex and that has material basis in homozygous mutation in the FIG4 gene on chromosome 6q21.
Identifier: DOID:0080923
Synonyms: BTOP; Polymicrogyria, Bilateral Occipital; POLYMICROGYRIA, BILATERAL TEMPOROOCCIPITAL
Parent terms: is a autosomal recessive disease; is a polymicrogyria
